Organism: Homo sapiens
Source: Harmonizome dataset Pathway Commons Protein-Protein Interactions
Set type: interacting protein
Association: protein-protein associations from low-throughput or high-throughput protein-protein interaction data
Measurement: association by data aggregation

Genes (1):
- ERAP1 (endoplasmic reticulum aminopeptidase 1)

Set: ERAP2
endoplasmic reticulum aminopeptidase 2. Aminopeptidases hydrolyze N-terminal amino acids of proteins or peptide substrates. Major histocompatibility complex (MHC) class I molecules rely on aminopeptidases such as ERAP1 (MIM 606832) and LRAP to trim precursors to antigenic peptides in the endoplasmic reticulum (ER) following cleavage in the cytoplasm by tripeptidyl peptidase II (TPP2; MIM 190470) (Tanioka et al., 2003 [PubMed 12799365]).[supplied by OMIM, Mar 2008] (NCBI Entrez Gene Database, 64167)
Link: http://www.ncbi.nlm.nih.gov/gene/64167
